Organism: Danio rerio
Source: ZFIN single-gene phenotypes, by affected structure or process
Aspect: zebrafish anatomy

Genes whose perturbation gives this phenotype (54):
- adamts13 (ADAM metallopeptidase with thrombospondin type 1 motif, 13): (decreased amount) adamts13<ku4/ku4> ZDB-PUB-191123-4
- akap10 (A-kinase anchoring protein 10): (decreased amount) la2Tg + MO1-akap10 ZDB-PUB-140712-11
- arpc1b (actin related protein 2/3 complex, subunit 1B): (decreased amount) la2Tg + MO2-arpc1b ZDB-PUB-171113-6; (decreased amount) la2Tg + MO1-arpc1b ZDB-PUB-171113-6
- bambia (BMP and activin membrane bound inhibitor a): (distributed) WT + MO1-bambia ZDB-PUB-090106-23; (distributed) WT + MO2-bambia ZDB-PUB-090106-23
- brd2a (bromodomain containing 2a): (decreased amount) la2Tg + MO1-brd2a ZDB-PUB-140712-11
- brd2b (bromodomain containing 2b): (decreased amount) la2Tg + MO1-brd2b ZDB-PUB-140712-11
- brd3a (bromodomain containing 3a): (decreased amount) la2Tg + MO1-brd3a ZDB-PUB-140712-11
- brd4 (bromodomain containing 4): (decreased amount) la2Tg + MO1-brd4 ZDB-PUB-140712-11
- brf1a (BRF1 general transcription factor IIIB subunit a): (decreased amount) la2Tg + MO1-brf1a ZDB-PUB-140712-11
- brf1b (BRF1 general transcription factor IIIB subunit b): (decreased amount) la2Tg + MO1-brf1b ZDB-PUB-140712-11
- cfap251 (cilia and flagella associated protein 251): (decreased amount) la2Tg + MO1-cfap251 ZDB-PUB-140712-11
- dcbld2 (discoidin, CUB and LCCL domain containing 2): (aggregated) WT + MO1-dcbld2 ZDB-PUB-090106-23; (aggregated) WT + MO2-dcbld2 ZDB-PUB-090106-23
- emilin1a (elastin microfibril interfacer 1a): (decreased amount) la2Tg + MO1-emilin1a ZDB-PUB-110524-32
- esama (endothelial cell adhesion molecule a): (aggregated) WT + MO1-esama ZDB-PUB-090106-23
- f8 (coagulation factor VIII, procoagulant component): (distributed) WT + MO2-f8 ZDB-PUB-090106-23
- gfi1aa (growth factor independent 1A transcription repressor a): (increased amount) la2Tg + MO1-gfi1aa ZDB-PUB-120927-6
- gfi1b (growth factor independent 1B transcriptional repressor): (decreased amount) la2Tg + MO1-gfi1b ZDB-PUB-120927-6
- gp1ba (glycoprotein Ib platelet subunit alpha): (increased diameter) gp1ba<sa9915/+> ZDB-PUB-220709-9; (increased size) gp1ba<sa9915/+> ZDB-PUB-220709-9; (increased diameter) gp1ba<sa9915/sa9915> ZDB-PUB-220709-9; 1 more
- gpr34l (G protein-coupled receptor 34 like): (decreased amount) WT + MO1-gpr34l ZDB-PUB-171223-4; (3',5'-cyclic AMP increased amount) WT + MO1-gpr34l ZDB-PUB-171223-4; (3',5'-cyclic AMP increased amount) gpr34l<unt1/unt1> ZDB-PUB-171223-4
- itga2b (integrin subunit alpha 2b): (decreased functionality) WT + MO3-itga2b ZDB-PUB-100105-44; (distributed) WT + MO1-itga2b ZDB-PUB-090106-23
- kalrna (kalirin RhoGEF kinase a): (decreased amount) la2Tg + MO1-kalrna ZDB-PUB-140712-11
- kalrnb (kalirin RhoGEF kinase b): (decreased amount) la2Tg + MO1-kalrnb ZDB-PUB-140712-11
- kdsr (3-ketodihydrosphingosine reductase): (decreased amount) la2Tg + MO1-kdsr ZDB-PUB-181127-53
- kif1b (kinesin family member 1B): (decreased amount) la2Tg + MO4-kif1b ZDB-PUB-140712-11
- lpar2a (lysophosphatidic acid receptor 2a): (increased amount) la2Tg + MO1-lpar2a ZDB-PUB-171215-5
- lrrc32 (leucine rich repeat containing 32): (distributed) WT + MO2-lrrc32 ZDB-PUB-090106-23; (distributed) WT + MO1-lrrc32 ZDB-PUB-090106-23
- marchf2 (membrane-associated ring finger (C3HC4) 2): (decreased amount) la2Tg + MO1-marchf2 ZDB-PUB-110524-32
- mastl (microtubule associated serine/threonine kinase-like): (decreased amount) la2Tg + MO1-mastl ZDB-PUB-090526-28; (decreased amount) la2Tg + MO2-mastl ZDB-PUB-090526-28
- max (myc associated factor X): (decreased amount) la2Tg + MO1-max ZDB-PUB-110524-32
- med12 (mediator complex subunit 12): (absent) med12<gl10/gl10> ZDB-PUB-110914-17
- meis1b (Meis homeobox 1 b): (absent) la2Tg + MO1-meis1b ZDB-PUB-101108-31
- mfn2 (mitofusin 2): (decreased amount) la2Tg + MO2-mfn2 ZDB-PUB-140712-11
- mpl (MPL proto-oncogene, thrombopoietin receptor): (decreased amount) mpl<sm10/sm10>; la2Tg ZDB-PUB-161105-10; (cell population proliferation decreased occurrence) mpl<sm10/sm10>; la2Tg ZDB-PUB-161105-10; (decreased amount) mpl<sm10/sm10>; sm9Tg ZDB-PUB-161105-10; 2 more
- myb (MYB proto-oncogene, transcription factor): (decreased amount) AB + MO3-myb ZDB-PUB-101122-12
- mylka (myosin, light chain kinase a): (shape) la2Tg + MO1-mylka ZDB-PUB-091221-3; (shape) la2Tg + MO2-mylka ZDB-PUB-091221-3
- ncor2 (nuclear receptor corepressor 2): (decreased amount) la2Tg + MO1-ncor2 ZDB-PUB-110524-32
- pdia5 (protein disulfide isomerase family A, member 5): (decreased amount) la2Tg + MO1-pdia5 ZDB-PUB-140712-11
- prkcaa (protein kinase C, alpha, a): (decreased amount) la2Tg + MO1-prkcaa ZDB-PUB-111012-4
- prkcbb (protein kinase C, beta b): (cellular adhesivity) zf149Tg + MO3-prkcbb ZDB-PUB-111012-4; (cellular adhesivity) zf149Tg + MO2-prkcbb ZDB-PUB-111012-4
- psmd13 (proteasome 26S subunit, non-ATPase 13): (decreased amount) la2Tg + MO1-psmd13 ZDB-PUB-140712-11
- ptprja (protein tyrosine phosphatase receptor type Ja): (decreased amount) la2Tg + CRISPR2-ptprja ZDB-PUB-181230-1; (decreased amount) la2Tg + CRISPR1-ptprja ZDB-PUB-181230-1
- pttg1ipb (PTTG1 interacting protein b): (decreased amount) la2Tg + MO1-pttg1ipb ZDB-PUB-110524-32
- rasa3 (RAS p21 protein activator 3): (decreased amount) la2Tg + MO1-rasa3 ZDB-PUB-120718-7; (decreased amount) la2Tg + MO2-rasa3 ZDB-PUB-120718-7; (decreased amount) la2Tg + MO1-rasa3 + MO2-rasa3 ZDB-PUB-120718-7
- rcor1 (REST corepressor 1): (decreased amount) la2Tg + MO2-rcor1 ZDB-PUB-140712-11
- rgs18 (regulator of G protein signaling 18): (decreased amount) la2Tg + MO3-rgs18 ZDB-PUB-120207-16; (decreased amount) AB + MO3-rgs18 ZDB-PUB-120207-16; (decreased amount) la2Tg + MO2-rgs18 ZDB-PUB-120207-16; 1 more
- runx1 (RUNX family transcription factor 1): (decreased amount) runx1<hg1/hg1> ZDB-PUB-100223-24; (decreased amount) runx1<hg96/hg96>; la2Tg/la2Tg; sd2Tg/sd2Tg ZDB-PUB-210908-15
- satb1b (SATB homeobox 1b): (decreased amount) la2Tg + MO1-satb1b ZDB-PUB-140712-11
- smox (spermine oxidase): (decreased amount) la2Tg + MO1-smox ZDB-PUB-110524-32
- stn1 (STN1 subunit of CST complex): (increased amount) AB + MO2-stn1 ZDB-PUB-160721-4
- sufu (suppressor of fused homolog (Drosophila)): (decreased amount) la2Tg + MO5-sufu ZDB-PUB-110524-32
- thpo (thrombopoietin): (decreased amount) thpo<szy6/szy6>; la2Tg (AB) ZDB-PUB-220528-5
- wasla (WASP like actin nucleation promoting factor a): (decreased amount) la2Tg + MO1-wasla ZDB-PUB-140712-11
- waslb (WASP like actin nucleation promoting factor b): (decreased amount) la2Tg + MO1-waslb ZDB-PUB-140712-11
- wnt5b (wingless-type MMTV integration site family, member 5b): (decreased amount) AB + MO1-wnt5b ZDB-PUB-120207-16

Phenotype: thrombocyte
A nucleated blood cell involved in coagulation, typically seen in birds and other non-mammalian vertebrates.
Identifier: ZFA:0009323
Synonyms: thrombocytes
Parent terms: is a blood cell; is a myeloid cell
